adult heart (part 3 of 4)
Drosophila melanogaster, Alliance of Genome Resources curated wild-type expression

The caudal, pulsatile region of the adult dorsal vessel. It extends from the first to the sixth abdominal segment, lying just below the surface of the cuticle, and has four pairs of ostia (Curtis et al., 1999). It is supported along the midline of the body by a series of paired alary muscles, suspensory fibrils and a rudimentary dorsal diaphragm (Miller, 1950). The caudal end is closed and is attached to the 6th abdominal tergite and to the dorsal wall of the rectal sac. The wall of the heart consists of a single muscular layer containing circular striated fibers and scattered lateral nuclei. On the ventral side, an outer layer or longitudinal muscles extends the whole length except for the caudal end.

Identifier: FBbt:00003154
Parent terms: is a multi-tissue structure; part of adult dorsal vessel
Child terms with annotated genes: adult heart muscle cell (2)

Genes expressed here, continued:
- Idh3a: (day 49 of adulthood, mass spec); (day 42 of adulthood, mass spec); 41 more
- Idh3b: (day 27 of adulthood, mass spec); (day 21 of adulthood, mass spec); 41 more
- Idh3g (Isocitrate dehydrogenase (NAD(+)) 3 non-catalytic subunit gamma): (day 47 of adulthood, mass spec); (day 28 of adulthood, mass spec); 41 more
- if: (day 37 of adulthood, mass spec); (day 20 of adulthood, mass spec); 41 more
- Ilk: (day 7 of adulthood, mass spec); (day 19 of adulthood, mass spec); 41 more
- ImpL2: (day 45 of adulthood, mass spec); (day 48 of adulthood, mass spec); 41 more
- Indy: (day 7 of adulthood, mass spec); (day 19 of adulthood, mass spec); 41 more
- Inx2: (day 23 of adulthood, mass spec); (day 41 of adulthood, mass spec); 41 more
- Inx3: (day 42 of adulthood, mass spec); (day 26 of adulthood, mass spec); 41 more
- Irp-1B: (day 24 of adulthood, mass spec); (day 33 of adulthood, mass spec); 41 more
- ITP: (day 36 of adulthood, mass spec); (day 31 of adulthood, mass spec); 41 more
- jagn: (day 24 of adulthood, mass spec); (day 21 of adulthood, mass spec); 41 more
- jar: (day 16 of adulthood, mass spec); (day 10 of adulthood, mass spec); 41 more
- Jheh1: (day 43 of adulthood, mass spec); (day 20 of adulthood, mass spec); 41 more
- Jheh2 (Juvenile hormone epoxide hydrolase 2): (day 15 of adulthood, mass spec); (day 27 of adulthood, mass spec); 41 more
- jtb: (day 17 of adulthood, mass spec); (day 35 of adulthood, mass spec); 41 more
- Jwa: (day 39 of adulthood, mass spec); (day 48 of adulthood, mass spec); 41 more
- Karybeta3: (day 14 of adulthood, mass spec); (day 41 of adulthood, mass spec); 41 more
- kdn: (day 37 of adulthood, mass spec); (day 41 of adulthood, mass spec); 41 more
- Khc: (day 20 of adulthood, mass spec); (day 39 of adulthood, mass spec); 41 more
- kirre: (day 32 of adulthood, mass spec); (day 22 of adulthood, mass spec); 41 more
- koi: (day 18 of adulthood, mass spec); (day 7 of adulthood, mass spec); 41 more
- Kr-h2: (day 28 of adulthood, mass spec); (day 36 of adulthood, mass spec); 41 more
- Kyat: (day 38 of adulthood, mass spec); (day 41 of adulthood, mass spec); 41 more
- l(2)efl: (day 24 of adulthood, mass spec); (day 13 of adulthood, mass spec); 41 more
- l(2)k09913: (day 45 of adulthood, mass spec); (day 49 of adulthood, mass spec); 41 more
- L2HGDH: (day 40 of adulthood, mass spec); (day 13 of adulthood, mass spec); 41 more
- Lam: (day 8 of adulthood, mass spec); (day 41 of adulthood, mass spec); 41 more
- LamC: (day 48 of adulthood, mass spec); (day 40 of adulthood, mass spec); 41 more
- Lamp1: (day 39 of adulthood, mass spec); (day 9 of adulthood, mass spec); 41 more
- Lamtor4: (day 29 of adulthood, mass spec); (day 26 of adulthood, mass spec); 41 more
- LanA: (day 26 of adulthood, mass spec); (day 41 of adulthood, mass spec); 41 more
- LanB1: (day 42 of adulthood, mass spec); (day 14 of adulthood, mass spec); 41 more
- LanB2: (day 42 of adulthood, mass spec); (day 7 of adulthood, mass spec); 41 more
- lap: (day 44 of adulthood, mass spec); (day 16 of adulthood, mass spec); 41 more
- lark: (day 18 of adulthood, mass spec); (day 34 of adulthood, mass spec); 41 more
- Lasp: (day 16 of adulthood, mass spec); (day 49 of adulthood, mass spec); 41 more
- Ldh: (day 43 of adulthood, mass spec); (day 21 of adulthood, mass spec); 41 more
- Ldsdh1: (day 41 of adulthood, mass spec); (day 11 of adulthood, mass spec); 41 more
- lectin-28C: (day 31 of adulthood, mass spec); (day 44 of adulthood, mass spec); 41 more
- Letm1: (day 12 of adulthood, mass spec); (day 33 of adulthood, mass spec); 41 more
- levy: (day 37 of adulthood, mass spec); (day 14 of adulthood, mass spec); 41 more
- Lis-1: (day 33 of adulthood, mass spec); (day 25 of adulthood, mass spec); 41 more
- Lk: (day 41 of adulthood, mass spec); (day 40 of adulthood, mass spec); 41 more
- LKRSDH (Lysine ketoglutarate reductase/saccharopine dehydrogenase): (day 8 of adulthood, mass spec); (day 49 of adulthood, mass spec); 41 more
- LManII: (day 41 of adulthood, mass spec); (day 12 of adulthood, mass spec); 41 more
- LManIV: (day 45 of adulthood, mass spec); (day 48 of adulthood, mass spec); 41 more
- Lmpt: (day 45 of adulthood, mass spec); (day 28 of adulthood, mass spec); 41 more
- Lon: (day 8 of adulthood, mass spec); (day 25 of adulthood, mass spec); 41 more
- loopin-1: (day 12 of adulthood, mass spec); (day 31 of adulthood, mass spec); 41 more
- lost: (day 45 of adulthood, mass spec); (day 19 of adulthood, mass spec); 41 more
- Lsd-1: (day 8 of adulthood, mass spec); (day 48 of adulthood, mass spec); 41 more
- Lsd-2: (day 14 of adulthood, mass spec); (day 16 of adulthood, mass spec); 41 more
- Lsp1alpha: (day 31 of adulthood, mass spec); (day 36 of adulthood, mass spec); 41 more
- Lsp1beta: (day 32 of adulthood, mass spec); (day 19 of adulthood, mass spec); 41 more
- Lsp1gamma: (day 10 of adulthood, mass spec); (day 26 of adulthood, mass spec); 41 more
- LysD: (day 24 of adulthood, mass spec); (day 19 of adulthood, mass spec); 41 more
- mAcon1: (day 46 of adulthood, mass spec); (day 7 of adulthood, mass spec); 41 more
- Mal-A5: (day 23 of adulthood, mass spec); (day 45 of adulthood, mass spec); 41 more
- Manf: (day 18 of adulthood, mass spec); (day 28 of adulthood, mass spec); 41 more
- Map205 (Microtubule-associated protein 205): (day 43 of adulthood, mass spec); (day 49 of adulthood, mass spec); 41 more
- Marc: (day 45 of adulthood, mass spec); (day 27 of adulthood, mass spec); 41 more
- Mcad: (day 15 of adulthood, mass spec); (day 24 of adulthood, mass spec); 41 more
- Mccc1: (day 25 of adulthood, mass spec); (day 30 of adulthood, mass spec); 41 more
- Mccc2: (day 25 of adulthood, mass spec); (day 41 of adulthood, mass spec); 41 more
- Mdh1: (day 40 of adulthood, mass spec); (day 14 of adulthood, mass spec); 41 more
- Mdh2: (day 20 of adulthood, mass spec); (day 35 of adulthood, mass spec); 41 more
- Mec2: (day 45 of adulthood, mass spec); (day 47 of adulthood, mass spec); 41 more
- mEFTu1: (day 30 of adulthood, mass spec); (day 10 of adulthood, mass spec); 41 more
- meigo: (day 30 of adulthood, mass spec); (day 14 of adulthood, mass spec); 41 more
- Men: (day 8 of adulthood, mass spec); (day 43 of adulthood, mass spec); 41 more
- Men-b: (day 47 of adulthood, mass spec); (day 46 of adulthood, mass spec); 41 more
- metro: (day 46 of adulthood, mass spec); (day 18 of adulthood, mass spec); 41 more
- mew (multiple edematous wings): (day 23 of adulthood, mass spec); (day 28 of adulthood, mass spec); 41 more
- Mf: (day 40 of adulthood, mass spec); (day 35 of adulthood, mass spec); 41 more
- mfas: (day 43 of adulthood, mass spec); (day 17 of adulthood, mass spec); 41 more
- Mfe2: (day 14 of adulthood, mass spec); (day 31 of adulthood, mass spec); 41 more
- mge: (day 28 of adulthood, mass spec); (day 7 of adulthood, mass spec); 41 more
- Mgstl: (day 33 of adulthood, mass spec); (day 39 of adulthood, mass spec); 41 more
- Mhc: (day 31 of adulthood, mass spec); (day 30 of adulthood, mass spec); 41 more
- Mic26-27: (day 37 of adulthood, mass spec); (day 18 of adulthood, mass spec); 41 more
- mid: (adult stage, RT-PCR) PMID:19074289
- mIF3: (day 15 of adulthood, mass spec); (day 9 of adulthood, mass spec); 41 more
- Mipp1: (day 32 of adulthood, mass spec); (day 36 of adulthood, mass spec); 41 more
- Mitofilin: (day 23 of adulthood, mass spec); (day 48 of adulthood, mass spec); 41 more
- Mlc-c: (day 15 of adulthood, mass spec); (day 24 of adulthood, mass spec); 41 more
- Mlc1: (day 10 of adulthood, mass spec); (day 11 of adulthood, mass spec); 41 more
- Mlc2: (day 45 of adulthood, mass spec); (day 20 of adulthood, mass spec); 41 more
- Mlp60A (Muscle LIM protein at 60A): (day 16 of adulthood, mass spec); (day 20 of adulthood, mass spec); 41 more
- Mlp84B: (day 10 of adulthood, mass spec); (day 11 of adulthood, mass spec); 41 more
- MnM: (adult stage, RNA in situ) PMID:33033063
- Mob4: (day 40 of adulthood, mass spec); (day 17 of adulthood, mass spec); 41 more
- mod: (day 42 of adulthood, mass spec); (day 38 of adulthood, mass spec); 41 more
- Mp: (day 48 of adulthood, mass spec); (day 14 of adulthood, mass spec); 41 more
- Mp20: (day 21 of adulthood, mass spec); (day 32 of adulthood, mass spec); 41 more
- Mpcp1: (day 40 of adulthood, mass spec); (day 12 of adulthood, mass spec); 41 more
- Mpcp2: (day 34 of adulthood, mass spec); (day 10 of adulthood, mass spec); 41 more
- MRP: (day 34 of adulthood, mass spec); (day 23 of adulthood, mass spec); 41 more
- mRpL10 (mitochondrial ribosomal protein L10): (day 9 of adulthood, mass spec); (day 43 of adulthood, mass spec); 41 more
- mRpL12: (day 21 of adulthood, mass spec); (day 36 of adulthood, mass spec); 41 more
- mRpL17: (day 38 of adulthood, mass spec); (day 34 of adulthood, mass spec); 41 more
- mRpL18: (day 38 of adulthood, mass spec); (day 33 of adulthood, mass spec); 41 more
- mRpL20: (day 13 of adulthood, mass spec); (day 17 of adulthood, mass spec); 41 more
- mRpL23: (day 30 of adulthood, mass spec); (day 16 of adulthood, mass spec); 41 more
- mRpL24: (day 32 of adulthood, mass spec); (day 15 of adulthood, mass spec); 41 more
- mRpL30: (day 27 of adulthood, mass spec); (day 18 of adulthood, mass spec); 41 more
- mRpL38: (day 19 of adulthood, mass spec); (day 45 of adulthood, mass spec); 41 more
- mRpL41 (mitochondrial ribosomal protein L41): (day 40 of adulthood, mass spec); (day 39 of adulthood, mass spec); 41 more
- mRpL42: (day 9 of adulthood, mass spec); (day 23 of adulthood, mass spec); 41 more
- mRpL43: (day 8 of adulthood, mass spec); (day 18 of adulthood, mass spec); 41 more
- mRpL44: (day 18 of adulthood, mass spec); (day 8 of adulthood, mass spec); 41 more
- mRpL50: (day 14 of adulthood, mass spec); (day 49 of adulthood, mass spec); 41 more
- mRpL9: (day 15 of adulthood, mass spec); (day 19 of adulthood, mass spec); 41 more
- mRpS10: (day 18 of adulthood, mass spec); (day 44 of adulthood, mass spec); 41 more
- mRpS11: (day 26 of adulthood, mass spec); (day 21 of adulthood, mass spec); 41 more
- mRpS14 (mitochondrial ribosomal protein S14): (day 14 of adulthood, mass spec); (day 33 of adulthood, mass spec); 41 more
- mRpS18A: (day 46 of adulthood, mass spec); (day 48 of adulthood, mass spec); 41 more
- mRpS18B: (day 24 of adulthood, mass spec); (day 26 of adulthood, mass spec); 41 more
- mRpS18C: (day 34 of adulthood, mass spec); (day 13 of adulthood, mass spec); 41 more
- mRpS21: (day 15 of adulthood, mass spec); (day 22 of adulthood, mass spec); 41 more
- mRpS23: (day 16 of adulthood, mass spec); (day 22 of adulthood, mass spec); 41 more
- mRpS25: (day 24 of adulthood, mass spec); (day 43 of adulthood, mass spec); 41 more
- mRpS30: (day 39 of adulthood, mass spec); (day 40 of adulthood, mass spec); 41 more
- mRpS34: (day 17 of adulthood, mass spec); (day 23 of adulthood, mass spec); 41 more
- mRpS35: (day 42 of adulthood, mass spec); (day 34 of adulthood, mass spec); 41 more
- mRpS5: (day 29 of adulthood, mass spec); (day 31 of adulthood, mass spec); 41 more
- mRpS7: (day 43 of adulthood, mass spec); (day 10 of adulthood, mass spec); 41 more
- mRRF1: (day 12 of adulthood, mass spec); (day 13 of adulthood, mass spec); 41 more
- mrva: (day 13 of adulthood, mass spec); (day 38 of adulthood, mass spec); 41 more
- MSBP: (day 36 of adulthood, mass spec); (day 26 of adulthood, mass spec); 41 more
- Msp300 (Muscle-specific protein 300 kDa): (day 25 of adulthood, mass spec); (day 32 of adulthood, mass spec); 41 more
- Mtch: (day 49 of adulthood, mass spec); (day 18 of adulthood, mass spec); 41 more
- Mtp: (day 25 of adulthood, mass spec); (day 10 of adulthood, mass spec); 41 more
- Mtpalpha: (day 45 of adulthood, mass spec); (day 11 of adulthood, mass spec); 41 more
- Mtpbeta: (day 40 of adulthood, mass spec); (day 47 of adulthood, mass spec); 41 more
- mts: (day 30 of adulthood, mass spec); (day 43 of adulthood, mass spec); 41 more
- mtSSB: (day 47 of adulthood, mass spec); (day 21 of adulthood, mass spec); 41 more
- muc: (day 13 of adulthood, mass spec); (day 36 of adulthood, mass spec); 41 more
- mute: (day 11 of adulthood, mass spec); (day 30 of adulthood, mass spec); 41 more
- Myo31DF: (day 25 of adulthood, mass spec); (day 30 of adulthood, mass spec); 41 more
- mys: (day 39 of adulthood, mass spec); (day 33 of adulthood, mass spec); 41 more
- Nacalpha: (day 9 of adulthood, mass spec); (day 20 of adulthood, mass spec); 41 more
- Naglu: (day 7 of adulthood, mass spec); (day 18 of adulthood, mass spec); 41 more
- ND-13A: (day 19 of adulthood, mass spec); (day 13 of adulthood, mass spec); 41 more
- ND-13B: (day 42 of adulthood, mass spec); (day 14 of adulthood, mass spec); 41 more
- ND-18: (day 9 of adulthood, mass spec); (day 32 of adulthood, mass spec); 41 more
- ND-19: (day 8 of adulthood, mass spec); (day 18 of adulthood, mass spec); 41 more
- ND-20: (day 32 of adulthood, mass spec); (day 14 of adulthood, mass spec); 41 more
- ND-23: (day 45 of adulthood, mass spec); (day 8 of adulthood, mass spec); 41 more
- ND-24: (day 30 of adulthood, mass spec); (day 22 of adulthood, mass spec); 41 more
- ND-30: (day 36 of adulthood, mass spec); (day 28 of adulthood, mass spec); 41 more
- ND-39: (day 17 of adulthood, mass spec); (day 21 of adulthood, mass spec); 41 more
- ND-42: (day 15 of adulthood, mass spec); (day 24 of adulthood, mass spec); 41 more
- ND-49 (NADH dehydrogenase (ubiquinone) 49 kDa subunit): (day 20 of adulthood, mass spec); (day 14 of adulthood, mass spec); 41 more
- ND-51: (day 18 of adulthood, mass spec); (day 14 of adulthood, mass spec); 41 more
- ND-75: (day 25 of adulthood, mass spec); (day 19 of adulthood, mass spec); 41 more
- ND-ACP: (day 10 of adulthood, mass spec); (day 30 of adulthood, mass spec); 41 more
- ND-AGGG (NADH dehydrogenase (ubiquinone) AGGG subunit): (day 31 of adulthood, mass spec); (day 13 of adulthood, mass spec); 41 more
- ND-ASHI: (day 10 of adulthood, mass spec); (day 40 of adulthood, mass spec); 41 more
- ND-B12: (day 28 of adulthood, mass spec); (day 30 of adulthood, mass spec); 41 more
- ND-B14: (day 16 of adulthood, mass spec); (day 17 of adulthood, mass spec); 41 more
- ND-B14.5A: (day 24 of adulthood, mass spec); (day 39 of adulthood, mass spec); 41 more
- ND-B14.7: (day 37 of adulthood, mass spec); (day 7 of adulthood, mass spec); 41 more
- ND-B15: (day 11 of adulthood, mass spec); (day 8 of adulthood, mass spec); 41 more
- ND-B16.6: (day 14 of adulthood, mass spec); (day 45 of adulthood, mass spec); 41 more
- ND-B17: (day 14 of adulthood, mass spec); (day 32 of adulthood, mass spec); 41 more
- ND-B17.2: (day 31 of adulthood, mass spec); (day 25 of adulthood, mass spec); 41 more
- ND-B18: (day 11 of adulthood, mass spec); (day 16 of adulthood, mass spec); 41 more
- ND-B22 (NADH dehydrogenase (ubiquinone) B22 subunit): (day 36 of adulthood, mass spec); (day 39 of adulthood, mass spec); 41 more
- ND-MLRQ: (day 32 of adulthood, mass spec); (day 48 of adulthood, mass spec); 41 more
- ND-MWFE: (day 23 of adulthood, mass spec); (day 39 of adulthood, mass spec); 41 more
- ND-PDSW: (day 48 of adulthood, mass spec); (day 33 of adulthood, mass spec); 41 more
- ND-SGDH (NADH dehydrogenase (ubiquinone) SGDH subunit): (day 7 of adulthood, mass spec); (day 37 of adulthood, mass spec); 41 more
- Ndc80: (day 28 of adulthood, mass spec); (day 24 of adulthood, mass spec); 41 more
- Ndf: (day 20 of adulthood, mass spec); (day 30 of adulthood, mass spec); 41 more
- Ndg (Nidogen): (day 48 of adulthood, mass spec); (day 8 of adulthood, mass spec); 41 more
- NdufA3 (NADH:ubiquinone oxidoreductase subunit A3): (day 13 of adulthood, mass spec); (day 37 of adulthood, mass spec); 41 more
- Neb-cGP: (day 10 of adulthood, mass spec); (day 46 of adulthood, mass spec); 41 more
- nebu: (day 33 of adulthood, mass spec); (day 40 of adulthood, mass spec); 41 more
- Nep4: (adult stage, in situ reporter) PMID:22583317
- Nepl15: (day 38 of adulthood, mass spec); (day 13 of adulthood, mass spec); 41 more
- Nfs1: (day 30 of adulthood, mass spec); (day 47 of adulthood, mass spec); 41 more
- Nipped-A: (day 23 of adulthood, mass spec); (day 33 of adulthood, mass spec); 41 more
- Nipsnap: (day 12 of adulthood, mass spec); (day 21 of adulthood, mass spec); 41 more
- Nlp: (day 39 of adulthood, mass spec); (day 34 of adulthood, mass spec); 41 more
- Nop56: (day 20 of adulthood, mass spec); (day 26 of adulthood, mass spec); 41 more
- NP15.6: (day 8 of adulthood, mass spec); (day 21 of adulthood, mass spec); 41 more
- Npc2a: (day 16 of adulthood, mass spec); (day 23 of adulthood, mass spec); 41 more
- Npc2b: (day 32 of adulthood, mass spec); (day 7 of adulthood, mass spec); 41 more
- Npc2g: (day 22 of adulthood, mass spec); (day 19 of adulthood, mass spec); 41 more
- Npc2h: (day 24 of adulthood, mass spec); (day 16 of adulthood, mass spec); 41 more
- Npl4: (day 24 of adulthood, mass spec); (day 11 of adulthood, mass spec); 41 more
- Nplp2: (day 15 of adulthood, mass spec); (day 39 of adulthood, mass spec); 41 more
- Nrg: (day 34 of adulthood, mass spec); (day 39 of adulthood, mass spec); 41 more
- nrm: (day 16 of adulthood, mass spec); (day 41 of adulthood, mass spec); 41 more
- nrv1: (day 32 of adulthood, mass spec); (day 21 of adulthood, mass spec); 42 more
- nrv2: (day 9 of adulthood, mass spec); (day 42 of adulthood, mass spec); 41 more
- Nsf2 (N-ethylmaleimide-sensitive factor 2): (day 22 of adulthood, mass spec); (day 21 of adulthood, mass spec); 41 more
- Nt5b: (day 43 of adulthood, mass spec); (day 49 of adulthood, mass spec); 41 more
- Nt5c: (day 39 of adulthood, mass spec); (day 40 of adulthood, mass spec); 41 more
- NTPase: (day 38 of adulthood, mass spec); (day 16 of adulthood, mass spec); 41 more
- Nup62: (day 34 of adulthood, mass spec); (day 11 of adulthood, mass spec); 41 more
- Nurf-38: (day 10 of adulthood, mass spec); (day 32 of adulthood, mass spec); 41 more
- Oat: (day 9 of adulthood, mass spec); (day 29 of adulthood, mass spec); 41 more
- Obp44a: (day 29 of adulthood, mass spec); (day 8 of adulthood, mass spec); 41 more
- Obp99c: (day 7 of adulthood, mass spec); (day 40 of adulthood, mass spec); 41 more
- Obsc: (day 49 of adulthood, mass spec); (day 41 of adulthood, mass spec); 41 more
- Ogdh: (day 12 of adulthood, mass spec); (day 43 of adulthood, mass spec); 41 more
- Opa1: (day 35 of adulthood, mass spec); (day 46 of adulthood, mass spec); 41 more
- Orp8: (day 14 of adulthood, mass spec); (day 44 of adulthood, mass spec); 41 more
- osi: (day 36 of adulthood, mass spec); (day 33 of adulthood, mass spec); 41 more
- Osi14: (day 46 of adulthood, mass spec); (day 11 of adulthood, mass spec); 41 more
- Ost48: (day 42 of adulthood, mass spec); (day 41 of adulthood, mass spec); 41 more
- OstDelta: (day 35 of adulthood, mass spec); (day 23 of adulthood, mass spec); 41 more
- Ostgamma: (day 46 of adulthood, mass spec); (day 9 of adulthood, mass spec); 41 more
- ox: (day 7 of adulthood, mass spec); (day 38 of adulthood, mass spec); 41 more
- P32: (day 26 of adulthood, mass spec); (day 29 of adulthood, mass spec); 41 more
- P5CDh1: (day 38 of adulthood, mass spec); (day 33 of adulthood, mass spec); 41 more
- P5cr-2: (day 35 of adulthood, mass spec); (day 29 of adulthood, mass spec); 41 more
- P5CS: (day 44 of adulthood, mass spec); (day 32 of adulthood, mass spec); 41 more
- pAbp: (day 7 of adulthood, mass spec); (day 19 of adulthood, mass spec); 41 more
- Paics: (day 11 of adulthood, mass spec); (day 15 of adulthood, mass spec); 41 more
- parvin: (day 31 of adulthood, mass spec); (day 48 of adulthood, mass spec); 41 more
- Past1 (Putative Achaete Scute Target 1): (day 43 of adulthood, mass spec); (day 30 of adulthood, mass spec); 41 more
- path: (day 28 of adulthood, mass spec); (day 21 of adulthood, mass spec); 41 more
- Pax: (day 37 of adulthood, mass spec); (day 18 of adulthood, mass spec); 41 more
- PCB: (day 32 of adulthood, mass spec); (day 16 of adulthood, mass spec); 41 more
- Pdha: (day 17 of adulthood, mass spec); (day 47 of adulthood, mass spec); 41 more
- Pdhb: (day 38 of adulthood, mass spec); (day 37 of adulthood, mass spec); 41 more
- Pdi: (day 7 of adulthood, mass spec); (day 10 of adulthood, mass spec); 41 more
- Pdk: (day 41 of adulthood, mass spec); (day 26 of adulthood, mass spec); 41 more
- Pdp: (day 44 of adulthood, mass spec); (day 10 of adulthood, mass spec); 41 more
- Pdxk: (day 11 of adulthood, mass spec); (day 7 of adulthood, mass spec); 41 more
- Pef (Peflin): (day 18 of adulthood, mass spec); (day 28 of adulthood, mass spec); 41 more
- Pep: (day 11 of adulthood, mass spec); (day 19 of adulthood, mass spec); 41 more
- Pepck2: (day 29 of adulthood, mass spec); (day 19 of adulthood, mass spec); 41 more
- per: (adult stage, in situ reporter) PMID:10842219
- Pfk: (day 39 of adulthood, mass spec); (day 40 of adulthood, mass spec); 41 more
- Pgd: (day 8 of adulthood, mass spec); (day 36 of adulthood, mass spec); 41 more
- Pgi: (day 22 of adulthood, mass spec); (day 46 of adulthood, mass spec); 41 more
- Pgk: (day 45 of adulthood, mass spec); (day 11 of adulthood, mass spec); 41 more
- Pglym78: (day 9 of adulthood, mass spec); (day 35 of adulthood, mass spec); 41 more
- Phb1 (Prohibitin 1): (day 19 of adulthood, mass spec); (day 47 of adulthood, mass spec); 41 more
- Phb2: (day 38 of adulthood, mass spec); (day 22 of adulthood, mass spec); 41 more
- Pis: (day 11 of adulthood, mass spec); (day 22 of adulthood, mass spec); 41 more
- Pld3: (day 16 of adulthood, mass spec); (day 29 of adulthood, mass spec); 41 more
- PMCA: (day 22 of adulthood, mass spec); (day 26 of adulthood, mass spec); 41 more
- PolD1: (day 28 of adulthood, mass spec); (day 43 of adulthood, mass spec); 41 more
- POLDIP2: (day 41 of adulthood, mass spec); (day 34 of adulthood, mass spec); 41 more
- porin: (day 8 of adulthood, mass spec); (day 17 of adulthood, mass spec); 41 more
- Pp1-13C: (day 27 of adulthood, mass spec); (day 41 of adulthood, mass spec); 41 more
- ppl: (day 38 of adulthood, mass spec); (day 10 of adulthood, mass spec); 41 more
- Ppn: (day 33 of adulthood, mass spec); (day 30 of adulthood, mass spec); 41 more
- PPO2 (Prophenoloxidase 2): (day 20 of adulthood, mass spec); (day 29 of adulthood, mass spec); 41 more
- Ppox: (day 20 of adulthood, mass spec); (day 27 of adulthood, mass spec); 41 more
- Ppt1: (day 47 of adulthood, mass spec); (day 9 of adulthood, mass spec); 41 more
- Ppt2: (day 22 of adulthood, mass spec); (day 36 of adulthood, mass spec); 41 more
- Prat2 (Phosphoribosylamidotransferase 2): (day 23 of adulthood, mass spec); (day 30 of adulthood, mass spec); 41 more
- prc: (day 33 of adulthood, mass spec); (day 19 of adulthood, mass spec); 41 more
- PRL-1: (day 29 of adulthood, mass spec); (day 22 of adulthood, mass spec); 41 more
- Prm: (day 43 of adulthood, mass spec); (day 34 of adulthood, mass spec); 41 more
- Prosalpha1: (day 41 of adulthood, mass spec); (day 24 of adulthood, mass spec); 41 more
- Prosalpha2: (day 23 of adulthood, mass spec); (day 20 of adulthood, mass spec); 41 more
- Prosalpha3: (day 29 of adulthood, mass spec); (day 24 of adulthood, mass spec); 41 more
- Prosalpha4: (day 17 of adulthood, mass spec); (day 36 of adulthood, mass spec); 41 more
- Prosalpha5 (Proteasome alpha5 subunit): (day 24 of adulthood, mass spec); (day 40 of adulthood, mass spec); 41 more
- Prosalpha6: (day 39 of adulthood, mass spec); (day 20 of adulthood, mass spec); 41 more
- Prosalpha7: (day 12 of adulthood, mass spec); (day 9 of adulthood, mass spec); 41 more
- Prosap: (day 24 of adulthood, mass spec); (day 8 of adulthood, mass spec); 41 more
- Prosbeta1: (day 23 of adulthood, mass spec); (day 33 of adulthood, mass spec); 41 more
- Prosbeta3: (day 19 of adulthood, mass spec); (day 36 of adulthood, mass spec); 41 more
- Prosbeta4: (day 18 of adulthood, mass spec); (day 21 of adulthood, mass spec); 41 more
- Prosbeta5: (day 18 of adulthood, mass spec); (day 12 of adulthood, mass spec); 41 more
- Prosbeta6: (day 41 of adulthood, mass spec); (day 27 of adulthood, mass spec); 41 more
- Prps: (day 27 of adulthood, mass spec); (day 13 of adulthood, mass spec); 41 more
- prtp: (day 38 of adulthood, mass spec); (day 29 of adulthood, mass spec); 41 more
- Prx2: (day 11 of adulthood, mass spec); (day 16 of adulthood, mass spec); 41 more
- Prx3: (day 16 of adulthood, mass spec); (day 38 of adulthood, mass spec); 41 more
- Prx4: (day 28 of adulthood, mass spec); (day 44 of adulthood, mass spec); 41 more
- Prx5: (day 24 of adulthood, mass spec); (day 21 of adulthood, mass spec); 41 more
- Prx6c: (day 49 of adulthood, mass spec); (day 47 of adulthood, mass spec); 41 more
- PSMG1: (day 21 of adulthood, mass spec); (day 10 of adulthood, mass spec); 41 more
- pug: (day 29 of adulthood, mass spec); (day 10 of adulthood, mass spec); 41 more
- Pura: (day 36 of adulthood, mass spec); (day 10 of adulthood, mass spec); 41 more
- pyd: (day 17 of adulthood, mass spec); (day 40 of adulthood, mass spec); 41 more
- PyK: (day 36 of adulthood, mass spec); (day 49 of adulthood, mass spec); 41 more
- pzg: (day 42 of adulthood, mass spec); (day 18 of adulthood, mass spec); 41 more
- QIL1: (day 8 of adulthood, mass spec); (day 33 of adulthood, mass spec); 41 more
- Rab1: (day 10 of adulthood, mass spec); (day 35 of adulthood, mass spec); 41 more
- Rab10: (day 14 of adulthood, mass spec); (day 35 of adulthood, mass spec); 41 more
- Rab11 (Rab11): (day 25 of adulthood, mass spec); (day 49 of adulthood, mass spec); 41 more
- Rab18 (Rab18): (day 11 of adulthood, mass spec); (day 33 of adulthood, mass spec); 41 more
- Rab2 (Rab2): (day 43 of adulthood, mass spec); (day 24 of adulthood, mass spec); 41 more
- Rab4 (Rab4): (day 26 of adulthood, mass spec); (day 37 of adulthood, mass spec); 41 more
- Rab5: (day 12 of adulthood, mass spec); (day 15 of adulthood, mass spec); 41 more
- Rab7 (Rab7): (day 45 of adulthood, mass spec); (day 41 of adulthood, mass spec); 41 more
- Rac1 (Rac1): (day 23 of adulthood, mass spec); (day 11 of adulthood, mass spec); 41 more
- Rack1 (Receptor of activated protein kinase C 1): (day 9 of adulthood, mass spec); (day 34 of adulthood, mass spec); 41 more
- Rae1: (day 23 of adulthood, mass spec); (day 41 of adulthood, mass spec); 41 more
- Rala: (day 39 of adulthood, mass spec); (day 48 of adulthood, mass spec); 41 more
- Ran: (day 44 of adulthood, mass spec); (day 26 of adulthood, mass spec); 41 more
- Rap1: (day 24 of adulthood, mass spec); (day 27 of adulthood, mass spec); 41 more
- Rap2l: (day 40 of adulthood, mass spec); (day 41 of adulthood, mass spec); 41 more
- Ras64B: (day 47 of adulthood, mass spec); (day 11 of adulthood, mass spec); 41 more
- Ras85D: (day 22 of adulthood, mass spec); (day 37 of adulthood, mass spec); 41 more
- Rbp1-like: (day 48 of adulthood, mass spec); (day 28 of adulthood, mass spec); 41 more
- Rdh1: (day 47 of adulthood, mass spec); (day 40 of adulthood, mass spec); 41 more
- ReepB: (day 7 of adulthood, mass spec); (day 38 of adulthood, mass spec); 41 more
